Proximal spinal muscular atrophy
Homo sapiens, Enrichr library Rare Diseases GeneRIF ARCHS4 Predictions

Set type: genes associated with a disease
Resource: https://www.ncbi.nlm.nih.gov/gene/about-generif

Genes (200):
ABCC1, ABL1, AC013461.1, ACTN4, ADAM9, AFF4, AFG3L2, AHCTF1, AHNAK, AKT1S1, AMPD1, ANKRD52, ANO6, ARFGEF2, ASCC3, ATP13A3, ATP2A1, ATP2A2, BLTP2, BTBD1, C10orf71, CACNA1S, CALR, CANX, CAPRIN1,
CARM1, CASQ1, CAST, CCDC47, CDC42BPB, CH17-472G23.4, CKM, CLTC, CLUH, CNOT1, CRTAP, CYFIP1, DCAF6, DDX21, DNASE1L1, ECPAS, EHBP1L1, EIF3A, EIF3B, EIF4G1, EIF4H, ESYT2, ETF1, FAM120A, FGFRL1,
FHL3, FHOD1, FLII, FLNA, FLNB, FYCO1, GANAB, GBF1, GCN1, GTF3C1, GYS1, HDLBP, HEXB, HK1, HMGXB3, HNRNPU, HSPA9, HTT, HUWE1, IGF2R, INPPL1, IPO7, IRAK1, JPH2, KDM5C,
KIF13A, KIF1C, KIF5B, KLHL41, KPNA4, KPNB1, LAMC1, LAMP1, LARP1, LONP1, LRPPRC, LRRC59, MAFG, MAP4, MAPKAP1, MAPKAPK2, MCM3AP, MFN2, MTPN, MYADML2, MYBBP1A, MYBPC1, MYBPC2, MYF6, MYH9,
MYO18A, MYO1C, MYOF, MYOT, MYOZ1, MYPN, NCOR2, NFE2L1, NIBAN2, NOP14, NOP9, NOTCH2, NPLOC4, NUFIP2, NUP153, NUP205, NUP98, OBSCN, OGDH, PABPC4, PACSIN3, PATL1, PDE4DIP, PES1, PGM1,
PHKA1, PHRF1, PICALM, PIEZO1, PKM, PLEKHM2, PLXND1, POLR1A, PRKDC, PRPF19, PRPF8, PRRC2A, PTPN11, PYGM, RAB35, RAD23B, RALGAPB, RANBP2, RNF169, RP11-766F14.2, RPTOR, SCN4A, SEC16A, SEC61A1, SENP3,
SETD7, SLC4A2, SLC7A1, SLK, SLN, SMG5, SMTNL1, SND1, STRN, SUPT6H, SVIL, SYPL2, SZRD1, TAOK2, TEX261, TLN1, TNNC2, TNNI2, TNNT1, TNNT3, TPM2, TRAPPC10, TRDN, TRIM54, TRIO,
TRIP10, TRIP12, TRRAP, TXLNB, UBE3C, UBQLN1, UBR4, UGGT1, UHMK1, UPF1, URB1, USP19, USP24, VARS1, VCL, VCP, VWA8, WDR1, WDR26, XIRP2, XPOT, YBX1, YBX3, ZDHHC5, ZFP91
